Schwalie et al.Nature.G4, Adipose tissue
Mus musculus, CellMarker 2.0

Papers: A stromal cell population that inhibits adipogenesis in mammalian fat depots. Nature 2018 (PMID 29925944)
Tissue: Adipose tissue
Condition: normal

Marker genes (200):
- Ackr3: single-cell sequencing (PMID 29925944)
- Actg1: single-cell sequencing (PMID 29925944)
- Adamtsl1: single-cell sequencing (PMID 29925944)
- Adgrd1 (adhesion G protein-coupled receptor D1): single-cell sequencing (PMID 29925944)
- Aff3: single-cell sequencing (PMID 29925944)
- Akr1c14: single-cell sequencing (PMID 29925944)
- Akr1c18: single-cell sequencing (PMID 29925944)
- Aldh1a1: single-cell sequencing (PMID 29925944)
- Ankrd46: single-cell sequencing (PMID 29925944)
- Anxa1: single-cell sequencing (PMID 29925944)
- Anxa3: single-cell sequencing (PMID 29925944)
- Apol9a: single-cell sequencing (PMID 29925944)
- Arsi: single-cell sequencing (PMID 29925944)
- Atp1a1: single-cell sequencing (PMID 29925944)
- Atp6v1e1: single-cell sequencing (PMID 29925944)
- Axl: single-cell sequencing (PMID 29925944)
- Bmp8a: single-cell sequencing (PMID 29925944)
- Bola3: single-cell sequencing (PMID 29925944)
- Bst2: single-cell sequencing (PMID 29925944)
- C4b (complement C4B): single-cell sequencing (PMID 29925944)
- Carhsp1: single-cell sequencing (PMID 29925944)
- Cavin3: reported as Prkcdbp; single-cell sequencing (PMID 29925944)
- Ccn1 (cellular communication network factor 1): reported as Cyr61; single-cell sequencing (PMID 29925944)
- Ccn5: reported as Wisp2; single-cell sequencing (PMID 29925944)
- Cd164: single-cell sequencing (PMID 29925944)
- Cd248: single-cell sequencing (PMID 29925944)
- Cd320: single-cell sequencing (PMID 29925944)
- Cd34: single-cell sequencing (PMID 29925944)
- Csf1: single-cell sequencing (PMID 29925944)
- Cxcl13: single-cell sequencing (PMID 29925944)
- Cycs: single-cell sequencing (PMID 29925944)
- Dnaja1: single-cell sequencing (PMID 29925944)
- Dynll1: single-cell sequencing (PMID 29925944)
- Eef1g: single-cell sequencing (PMID 29925944)
- Efhd1: single-cell sequencing (PMID 29925944)
- Eif2ak2: single-cell sequencing (PMID 29925944)
- Eln: single-cell sequencing (PMID 29925944)
- Errfi1: single-cell sequencing (PMID 29925944)
- Fbln2: single-cell sequencing (PMID 29925944)
- Fbn1: single-cell sequencing (PMID 29925944)
- Fbxw17: single-cell sequencing (PMID 29925944)
- Fxyd5: single-cell sequencing (PMID 29925944)
- G6pdx: single-cell sequencing (PMID 29925944)
- Gadd45g (growth arrest and DNA-damage-inducible 45 gamma): single-cell sequencing (PMID 29925944)
- Gan: single-cell sequencing (PMID 29925944)
- Gapdh: single-cell sequencing (PMID 29925944)
- Gbp2: single-cell sequencing (PMID 29925944)
- Gbp3: single-cell sequencing (PMID 29925944)
- Gcsh (glycine cleavage system protein H (aminomethyl carrier)): single-cell sequencing (PMID 29925944)
- Gda (guanine deaminase): single-cell sequencing (PMID 29925944)
- Gja1: single-cell sequencing (PMID 29925944)
- Gng12: single-cell sequencing (PMID 29925944)
- Gpx3: single-cell sequencing (PMID 29925944)
- Greb1: single-cell sequencing (PMID 29925944)
- H2-T23: single-cell sequencing (PMID 29925944)
- Higd1a: single-cell sequencing (PMID 29925944)
- Hsp90aa1: single-cell sequencing (PMID 29925944)
- Hspe1: single-cell sequencing (PMID 29925944)
- Ifi203: single-cell sequencing (PMID 29925944)
- Ifi204: single-cell sequencing (PMID 29925944)
- Ifi205: single-cell sequencing (PMID 29925944)
- Ifi211: reported as Mnda; single-cell sequencing (PMID 29925944)
- Ifi27l2a: single-cell sequencing (PMID 29925944)
- Ifi35: single-cell sequencing (PMID 29925944)
- Ifit1: single-cell sequencing (PMID 29925944)
- Ifit3: single-cell sequencing (PMID 29925944)
- Ifitm3: single-cell sequencing (PMID 29925944)
- Igfbp6: single-cell sequencing (PMID 29925944)
- Iigp1: single-cell sequencing (PMID 29925944)
- Il17ra: single-cell sequencing (PMID 29925944)
- Il18: single-cell sequencing (PMID 29925944)
- Il1r2: single-cell sequencing (PMID 29925944)
- Il4ra: single-cell sequencing (PMID 29925944)
- Il6ra: single-cell sequencing (PMID 29925944)
- Irf4: single-cell sequencing (PMID 29925944)
- Irf7 (interferon regulatory factor 7): single-cell sequencing (PMID 29925944)
- Irgm1 (immunity-related GTPase family M member 1): single-cell sequencing (PMID 29925944)
- Isg15: single-cell sequencing (PMID 29925944)
- Jak1: single-cell sequencing (PMID 29925944)
- Kdr: single-cell sequencing (PMID 29925944)
- Lbp: single-cell sequencing (PMID 29925944)
- Lgals3bp: single-cell sequencing (PMID 29925944)
- Lgals9 (lectin, galactose binding, soluble 9): single-cell sequencing (PMID 29925944)
- Lmo2: single-cell sequencing (PMID 29925944)
- Loxl1: single-cell sequencing (PMID 29925944)
- Ly6a: single-cell sequencing (PMID 29925944)
- Ly6c1: single-cell sequencing (PMID 29925944)
- Ly6e: single-cell sequencing (PMID 29925944)
- Micos10: reported as Minos1; single-cell sequencing (PMID 29925944)
- Mndal: single-cell sequencing (PMID 29925944)
- Mrpl33: single-cell sequencing (PMID 29925944)
- Ms4a4d: single-cell sequencing (PMID 29925944)
- Nampt: single-cell sequencing (PMID 29925944)
- Ngfr: single-cell sequencing (PMID 29925944)
- Npc2: single-cell sequencing (PMID 29925944)
- Nqo2: single-cell sequencing (PMID 29925944)
- Ntrk2: single-cell sequencing (PMID 29925944)
- Oas1a: single-cell sequencing (PMID 29925944)
- Oasl2 (2'-5' oligoadenylate synthetase-like 2): single-cell sequencing (PMID 29925944)
- Ogn (osteoglycin): single-cell sequencing (PMID 29925944)
- Pals2: reported as Mpp6; single-cell sequencing (PMID 29925944)
- Pgr: single-cell sequencing (PMID 29925944)
- Phf11b: single-cell sequencing (PMID 29925944)
- Phf11d (PHD finger protein 11D): single-cell sequencing (PMID 29925944)
- Pla1a: single-cell sequencing (PMID 29925944)
- Plac8: single-cell sequencing (PMID 29925944)
- Plod2: single-cell sequencing (PMID 29925944)
- Plscr2: single-cell sequencing (PMID 29925944)
- Pnp: single-cell sequencing (PMID 29925944)
- Pnp2: single-cell sequencing (PMID 29925944)
- Ppa1: single-cell sequencing (PMID 29925944)
- Ppp1r14b: single-cell sequencing (PMID 29925944)
- Prdx5: single-cell sequencing (PMID 29925944)
- Psmb10: single-cell sequencing (PMID 29925944)
- Psmb8: single-cell sequencing (PMID 29925944)
- Psme1: single-cell sequencing (PMID 29925944)
- Psme2: single-cell sequencing (PMID 29925944)
- Ptpn5: single-cell sequencing (PMID 29925944)
- Raly: single-cell sequencing (PMID 29925944)
- Ramp2: single-cell sequencing (PMID 29925944)
- Ran: single-cell sequencing (PMID 29925944)
- Rbpms: single-cell sequencing (PMID 29925944)
- Rnase10: single-cell sequencing (PMID 29925944)
- Rnaset2a: single-cell sequencing (PMID 29925944)
- Rnf213: single-cell sequencing (PMID 29925944)
- Rpl11: single-cell sequencing (PMID 29925944)
- Rpl13: single-cell sequencing (PMID 29925944)
- Rpl18: single-cell sequencing (PMID 29925944)
- Rpl19: single-cell sequencing (PMID 29925944)
- Rpl21 (ribosomal protein L21): single-cell sequencing (PMID 29925944)
- Rpl23a: single-cell sequencing (PMID 29925944)
- Rpl24 (ribosomal protein L24): single-cell sequencing (PMID 29925944)
- Rpl27: single-cell sequencing (PMID 29925944)
- Rpl27a: single-cell sequencing (PMID 29925944)
- Rpl32 (ribosomal protein L32): single-cell sequencing (PMID 29925944)
- Rpl35: single-cell sequencing (PMID 29925944)
- Rpl36 (ribosomal protein L36): single-cell sequencing (PMID 29925944)
- Rpl36al: single-cell sequencing (PMID 29925944)
- Rpl37: single-cell sequencing (PMID 29925944)
- Rpl39: single-cell sequencing (PMID 29925944)
- Rplp1: single-cell sequencing (PMID 29925944)
- Rplp2: single-cell sequencing (PMID 29925944)
- Rps10: single-cell sequencing (PMID 29925944)
- Rps12 (ribosomal protein S12): single-cell sequencing (PMID 29925944)
- Rps12-ps3: single-cell sequencing (PMID 29925944)
- Rps13: single-cell sequencing (PMID 29925944)
- Rps15a (ribosomal protein S15A): single-cell sequencing (PMID 29925944)
- Rps17: single-cell sequencing (PMID 29925944)
- Rps18: single-cell sequencing (PMID 29925944)
- Rps19: single-cell sequencing (PMID 29925944)
- Rps2: single-cell sequencing (PMID 29925944)
- Rps20: single-cell sequencing (PMID 29925944)
- Rps24: single-cell sequencing (PMID 29925944)
- Rps25: single-cell sequencing (PMID 29925944)
- Rps26: single-cell sequencing (PMID 29925944)
- Rps27a: single-cell sequencing (PMID 29925944)
- Rps27l: single-cell sequencing (PMID 29925944)
- Rps6: single-cell sequencing (PMID 29925944)
- Rps8: single-cell sequencing (PMID 29925944)
- Rpsa: single-cell sequencing (PMID 29925944)
- Rtp4: single-cell sequencing (PMID 29925944)
- S100a16: single-cell sequencing (PMID 29925944)
- Samhd1: single-cell sequencing (PMID 29925944)
- Selenow: reported as Sepw1; single-cell sequencing (PMID 29925944)
- Serpinb6a: single-cell sequencing (PMID 29925944)
- Slco3a1: single-cell sequencing (PMID 29925944)
- Slfn2: single-cell sequencing (PMID 29925944)
- Slirp: single-cell sequencing (PMID 29925944)
- Smap1: single-cell sequencing (PMID 29925944)
- Socs2: single-cell sequencing (PMID 29925944)
- Sp100: single-cell sequencing (PMID 29925944)
- Sp110: single-cell sequencing (PMID 29925944)
- Spon1: single-cell sequencing (PMID 29925944)
- Spon2: single-cell sequencing (PMID 29925944)
- St3gal1: single-cell sequencing (PMID 29925944)
- St3gal5: single-cell sequencing (PMID 29925944)
- Stat1: single-cell sequencing (PMID 29925944)
- Stat2 (signal transducer and activator of transcription 2): single-cell sequencing (PMID 29925944)
- Tgfb2: single-cell sequencing (PMID 29925944)
- Tgfbr2: single-cell sequencing (PMID 29925944)
- Tgm2: single-cell sequencing (PMID 29925944)
- Thbd: single-cell sequencing (PMID 29925944)
- Thbs2: single-cell sequencing (PMID 29925944)
- Timp3: single-cell sequencing (PMID 29925944)
- Tmem158: single-cell sequencing (PMID 29925944)
- Tmem45a: single-cell sequencing (PMID 29925944)
- Tmod1: single-cell sequencing (PMID 29925944)
- Tmt1a (thiol methyltransferase 1A1): single-cell sequencing (PMID 29925944)
- Tor3a: single-cell sequencing (PMID 29925944)
- Trim30a: single-cell sequencing (PMID 29925944)
- Triobp: single-cell sequencing (PMID 29925944)
- Tspo: single-cell sequencing (PMID 29925944)
- Txn1: single-cell sequencing (PMID 29925944)
- Ube2l6: single-cell sequencing (PMID 29925944)
- Uqcc2: single-cell sequencing (PMID 29925944)
- Usp18: single-cell sequencing (PMID 29925944)
- Vegfd: reported as Figf; single-cell sequencing (PMID 29925944)
- Xaf1: single-cell sequencing (PMID 29925944)
- Zbp1: single-cell sequencing (PMID 29925944)
- Znhit6: single-cell sequencing (PMID 29925944)
